Disease: hereditary spastic paraplegia 30
Species: Danio rerio
Database: Alliance of Genome Resources disease annotations
Description: A hereditary spastic paraplegia that has material basis in mutation in the KIF1A gene on chromosome 2q37.
Identifier: DOID:0110781
Synonyms: autosomal spastic paraplegia type 30; SPG30
Parent terms: is a autosomal genetic disease; is a hereditary spastic paraplegia
Child terms with annotated genes: hereditary spastic paraplegia 30B (2); hereditary spastic paraplegia 30A (2)
Evidence codes: IEA electronic annotation

Associated genes (2):
- kif1aa (kinesin family member 1Aa): implicated via orthology, IEA based on KIF1A (Hsa), Kif1a (Mmu)
- kif1ab (kinesin family member 1Ab): implicated via orthology, IEA based on KIF1A (Hsa), Kif1a (Mmu)
